Cessation of head growth
Homo sapiens, DisGeNET, all sources

UMLS: C4025319
Class: Anatomical Abnormality

Score 0.1 to 0.3 (6):
EIF2B1, EIF2B4, EIF2B3, EIF2B2, EIF2B5, PLAA
